# IMMUNOTOXIN

Organism: Homo sapiens
Source: Harmonizome dataset DGIdb Drug Targets 2026
Set type: drug
Association: protein-drug associations by data aggregation and curation
Measurement: association by data aggregation

Genes (8):
- GAL (galanin and GMAP prepropeptide)
- NPY (neuropeptide Y)
- CD22 (CD22 molecule)
- FOLH1 (folate hydrolase 1)
- BCHE (butyrylcholinesterase)
- GFAP (glial fibrillary acidic protein)
- MAPK8 (mitogen-activated protein kinase 8)
- CSF2 (colony stimulating factor 2)

Link: https://dgidb.org/results?searchType=drug&searchTerms=IMMUNOTOXIN
